GO term: L-glutamate biosynthetic process
Species: Macaca mulatta
Database: Gene Ontology annotations
Description: The chemical reactions and pathways resulting in the formation of L-glutamate, the L enantiomer anion of 2-aminopentanedioic acid.
Identifier: GO:0097054
Synonyms: L-glutamate anabolism; L-glutamate biosynthesis; L-glutamate formation; L-glutamate synthesis
Parent terms: is a glutamate metabolic process; is a glutamate family amino acid biosynthetic process; is a dicarboxylic acid biosynthetic process
Aspect: biological process
Evidence codes: IEA electronic annotation

Genes annotated directly (3):
- GLUD1 (glutamate dehydrogenase 1): involved in, IEA
- GLS (glutaminase): involved in, IEA
- FOLH1 (folate hydrolase 1): involved in, IEA
